Organism: Homo sapiens
Source: miEAA, NPInter mature

microRNAs (2):
hsa-miR-362-5p, hsa-miR-500b-5p

microRNA set: AP004289.1
